Organism: Mus musculus
Source: Gene Ontology annotations
Aspect: molecular function
Evidence codes: IEA electronic annotation; ISO sequence orthology; ISS sequence or structural similarity

Genes annotated directly (2):
- Gmpr: enables, IEA; ISO (has input guanosine 5'-monophosphate; has output IMP) PMID:22332716
- Gmpr2: enables, IEA; ISS; ISO; ISO PMID:12669231; 1 more

GO term: GMP reductase activity
Catalysis of the reaction: IMP + NADP+ + NH4 = GMP + 2 H+ + NADPH.
Identifier: GO:0003920
Parent terms: is a oxidoreductase activity, acting on other nitrogenous compounds as donors, with NAD or NADP as acceptor
